DDX47
Homo sapiens, Harmonizome dataset NURSA Protein-Protein Interactions

DEAD (Asp-Glu-Ala-Asp) box polypeptide 47. This gene encodes a member of the DEAD box protein family. DEAD box proteins, characterized by the conserved motif Asp-Glu-Ala-Asp (DEAD), are putative RNA helicases. They are implicated in a number of cellular processes involving alteration of RNA secondary structure, such as translation initiation, nuclear and mitochondrial splicing, and ribosome and spliceosome assembly. Based on their distribution patterns, some members of this family are believed to be involved in embryogenesis, spermatogenesis, and cellular growth and division. The protein encoded by this gene can shuttle between the nucleus and the cytoplasm, and has an RNA-independent ATPase activity. Two alternatively spliced transcript variants encoding distinct isoforms have been found for this gene. [provided by RefSeq, Jul 2008] (NCBI Entrez Gene Database, 51202)

Link: http://www.ncbi.nlm.nih.gov/gene/51202
Set type: interacting protein
Association: protein-protein associations by co-occurrence of proteins in complexes recovered using IP-MS
Measurement: protein complex by immuno-precipitation followed by mass spectrometry

Genes (2):
POLR1B, RBP7
